Disease: hypogonadotropic hypogonadism 7 with or without anosmia
Species: Homo sapiens
Database: Rat Genome Database disease ontology annotations
Description: A hypogonadotropic hypogonadism that has material basis in homozygous or compound heterozygous mutation in the GNRHR gene on chromosome 4q13, sometimes in association with mutation in another gene. No patients with anosmia have been reported.
Identifier: DOID:0090078
Synonyms: GNRHR-related condition; GNRHR-RELATED DISORDERS; HH7; idiopathic hypogonadotropic hypogonadism; IHH; ISOLATED CONGENITAL HYPOGONADOTROPIC HYPOGONADISM
Parent terms: is a autosomal recessive disease; is a hypogonadotropic hypogonadism
Evidence codes: EXP inferred from experiment; IAGP association of genotype and phenotype; ISS sequence or structural similarity

Genes annotated directly (12):
- GNRHR (gonadotropin releasing hormone receptor): EXP from CTD; IAGP from ClinVar; IAGP from OMIM; 13 more
- HS6ST1 (heparan sulfate 6-O-sulfotransferase 1): EXP from CTD; IAGP from ClinVar PMID:21700882
- GNRH1 (gonadotropin releasing hormone 1): EXP from CTD PMID:19535795
- POLR3B (RNA polymerase III subunit B): IAGP from ClinVar PMID:16199547; IAGP from ClinVar PMID:22036172
- SEMA3E (semaphorin 3E): EXP from CTD; IAGP from ClinVar PMID:25741868
- ANOS1 (anosmin 1): EXP from CTD; IAGP from ClinVar PMID:11297579
- WDR11 (WD repeat domain 11): EXP from CTD; IAGP from ClinVar PMID:25741868
- CCDC141 (coiled-coil domain containing 141): EXP from CTD; IAGP from ClinVar PMID:25741868
- FGFR1 (fibroblast growth factor receptor 1): EXP from CTD; IAGP from ClinVar PMID:12627230; IAGP PMID:16606836; 4 more
- SOX11 (SRY-box transcription factor 11): IAGP from ClinVar PMID:25741868
- NSMF (NMDA receptor synaptonuclear signaling and neuronal migration factor): EXP from CTD; IAGP PMID:17235395
- FGF8 (fibroblast growth factor 8): EXP from CTD; IAGP from ClinVar PMID:23533228

Genes annotated directly: EXP from CTD (16):
KISS1R, SEMA3A, AXL, PROK2, FGF17, KISS1, SPRY4, TACR3, FEZF1, TAC3, DUSP6, CHD7, SRA1, FLRT3, PROKR2, SOX10
